ACAD10
Homo sapiens, Enrichr library BioPlex 2017

Set type: proteins that physically interact with the named protein or belong to its complex
Resource: http://bioplex.hms.harvard.edu/

Genes (15):
- AIFM1 (apoptosis inducing factor mitochondria associated 1)
- APLNR (apelin receptor)
- BPNT1 (3'(2'), 5'-bisphosphate nucleotidase 1)
- BSG (basigin (Ok blood group))
- LPAR4 (lysophosphatidic acid receptor 4)
- MAS1 (MAS1 proto-oncogene, G protein-coupled receptor)
- NDUFA10 (NADH:ubiquinone oxidoreductase subunit A10)
- NPY2R (neuropeptide Y receptor Y2)
- NTRK3 (neurotrophic receptor tyrosine kinase 3)
- P2RY8 (P2Y receptor family member 8)
- PCDHA12 (protocadherin alpha 12)
- PTH1R (parathyroid hormone 1 receptor)
- SLC2A12 (solute carrier family 2 member 12)
- TMEM108 (transmembrane protein 108)
- YBEY (ybeY metalloendoribonuclease)
